Myeloid cells, Blood
Homo sapiens, singleCellBase

Subtypes: Myeloid-derived cells; Myeloid lineage cells; Monocytes/macrophages; Primitive myeloid cells
Papers: Determining sequencing depth in a single-cell RNA-seq experiment | PBMC fixation and processing for Chromium single-cell RNA sequencing | Acquired cancer resistance to combination immunotherapy from transcriptional loss of class I HLA | Early alterations in stem-like/marrow- resident T cells and innate and myeloid cells in preneoplastic gammopathy | A general approach for detecting expressed mutations in AML cells using single cell RNA-sequencing
Tissue: Blood

Markers, PMID 32034137 (6):
CLEC7A FGL2 IFI30 MNDA S100A8 S100A9

Markers, PMID 32034137 (6):
CLEC7A, FGL2, IFI30, MNDA, S100A8, S100A9

Markers, PMID 30016977 (2):
S100A8 S100A9

Markers, PMID 30250229 (1):
CD14

Markers, PMID 31013254 (5):
- CD86 (CD86 molecule)
- FAS (Fas cell surface death receptor)
- HLA-DR
- KIT (KIT proto-oncogene, receptor tyrosine kinase)
- PVR (PVR cell adhesion molecule)

Markers, PMID 31013254 (4):
IL1R2, S100A12, S100A8, S100A9

Markers, PMID 31413257 (4):
ELANE, PRTN3, MPO, AZU1

Markers, PMID 31345789 (1):
CD14

Markers, PMID 31610612 (5):
CD14 CD163 CD33 CD36 CD68

Markers, PMID 31907413 (3):
CD14, CSF3R, SPI1

Markers, PMID 31907413 (3):
- CD14 (CD14 molecule)
- CSF3R (colony stimulating factor 3 receptor)
- SPI1 (Spi-1 proto-oncogene)

Markers, PMID 31974170 (2):
- CD33 (CD33 molecule)
- CD34 (CD34 molecule)

Markers, PMID 32377375 (3):
CD14 FCGR3A CD1C

Markers, PMID 32386542 (8):
- AZU1 (azurocidin 1)
- CFD (complement factor D)
- CSF1R (colony stimulating factor 1 receptor)
- CST7 (cystatin F)
- CTSG (cathepsin G)
- ELANE (elastase, neutrophil expressed)
- MPO (myeloperoxidase)
- PRTN3 (proteinase 3)

Markers, PMID 32470390 (1):
- CD68 (CD68 molecule)

Markers, PMID 32692727 (2):
VCAN MNDA

Markers, PMID 32747558 (4):
ELANE, CST7, AZU1, PRTN3

Markers, PMID 32783915 (2):
Gr-1, ITGAM

Markers, PMID 33248817 (10):
- CDK1 (cyclin dependent kinase 1)
- FCN1 (ficolin 1)
- GATA2 (GATA binding protein 2)
- HOXA10 (homeobox A10)
- LYZ (lysozyme)
- MKI67 (marker of proliferation Ki-67)
- PCLAF (PCNA clamp associated factor)
- S100A9 (S100 calcium binding protein A9)
- STMN1 (stathmin 1)
- TOP2A (DNA topoisomerase II alpha)
